Set: regulation of G2/M transition of mitotic cell cycle
Species: Homo sapiens
Database: Harmonizome dataset GO Biological Process Annotations 2023
Description: Any process that modulates the rate or extent of progression from G2 phase to M phase of the mitotic cell cycle. (Gene Ontology, GO_0010389)
Link: http://amigo.geneontology.org/amigo/term/GO_0010389
Set type: biological process
Association: gene-biological process associations from curated gene annotations
Measurement: association by literature curation

Genes (36):
- AVEN (apoptosis and caspase activation inhibitor)
- VPS4B (vacuolar protein sorting 4 homolog B)
- CDK1 (cyclin dependent kinase 1)
- CDC25C (cell division cycle 25C)
- CDC25B (cell division cycle 25B)
- TNFSF13B (TNF superfamily member 13b)
- RRM2B (ribonucleotide reductase regulatory TP53 inducible subunit M2B)
- AURKA (aurora kinase A)
- RRM1 (ribonucleotide reductase catalytic subunit M1)
- FBXO5 (F-box protein 5)
- CCND1 (cyclin D1)
- CENPF (centromere protein F)
- GPR132 (G protein-coupled receptor 132)
- PINX1 (PIN2 (TERF1) interacting telomerase inhibitor 1)
- RAB11A (RAB11A, member RAS oncogene family)
- MECP2 (methyl-CpG binding protein 2)
- STOX1 (storkhead box 1)
- CDC7 (cell division cycle 7)
- CDK3 (cyclin dependent kinase 3)
- RFPL1 (ret finger protein like 1)
- CDK6 (cyclin dependent kinase 6)
- FHL1 (four and a half LIM domains 1)
- CDKN1A (cyclin dependent kinase inhibitor 1A)
- RAD51B (RAD51 paralog B)
- CDC25A (cell division cycle 25A)
- RCC2 (regulator of chromosome condensation 2)
- USP47 (ubiquitin specific peptidase 47)
- CCNB1 (cyclin B1)
- RAD51C (RAD51 paralog C)
- DBF4B (DBF4B-CDC7 kinase regulatory subunit)
- KCNH5 (potassium voltage-gated channel subfamily H member 5)
- CDK4 (cyclin dependent kinase 4)
- KIF14 (kinesin family member 14)
- BRD4 (bromodomain containing 4)
- CDK2 (cyclin dependent kinase 2)
- PHOX2B (paired like homeobox 2B)
